Relations of Homo sapiens TP73 in curated interaction databases, through Pathway Commons

TP73 interacts with ABL1 (IntAct/BioGRID/HPRD) [PMID 10391250, 10391251, 11278685, 12070014, 19442657, 25893286]; ADH5 (BioGRID) [PMID 20308539]; AFG1L (BIND) [PMID 15856012, 15893728]; AGBL2 (BioGRID) [PMID 20308539]; AGO1 (BioGRID) [PMID 20308539]; AGO2 (BioGRID) [PMID 20308539]; AHCY (BioGRID) [PMID 20308539]; AKAP1 (BioGRID) [PMID 20308539]; AKAP12 (BIND) [PMID 15856012, 15893728]; AKT1S1 (BIND) [PMID 15893728]; ALDH8A1 (BIND) [PMID 15856012, 15893728]; AMPH (BioGRID) [PMID 11709703]; APEX1 (BioGRID) [PMID 28986522]; ASF1A (BioGRID) [PMID 20308539]; ASPM (BioGRID) [PMID 20308539]; ATF1 (BioGRID) [PMID 25192599]; ATF3 (BioGRID) [PMID 18644986]; AURKA (IntAct/BioGRID) [PMID 22340593]; BAX (BIND) [PMID 15893728]; BBC3 (BIND) [PMID 15893728]; BIN1 (HPRD) [PMID 11709703]; BIRC3 (BIND) [PMID 15175157, 15893728]; BLVRB (BIND) [PMID 15893728]; BORCS8 (BioGRID) [PMID 33961781]; BRCA1 (BioGRID) [PMID 20807817].
TP73 interacts with BRD2 (BIND) [PMID 15856012, 15893728]; BRD8 (BioGRID) [PMID 20308539]; BUB1B (BioGRID) [PMID 19139399]; C6orf141 (IntAct/BioGRID) [PMID 28514442, 33961781]; CABLES1 (HPRD) [PMID 11706030]; CAGE1 (BIND) [PMID 15856012, 15893728]; CASP8AP2 (IntAct) [PMID 21725362]; CCN2 (BIND) [PMID 15856012, 15893728]; CCNA2 (BioGRID) [PMID 12676926]; CCNB1 (BioGRID) [PMID 12676926]; CCND1 (BioGRID) [PMID 12676926]; CCNE1 (BioGRID) [PMID 12676926]; CCNG1 (BioGRID) [PMID 12642871]; CCNT1 (IntAct/BioGRID) [PMID 16135803]; CD209 (BIND) [PMID 15893728]; CDC20 (IntAct/BioGRID) [PMID 22340593]; CDC42EP5 (BIND) [PMID 15893728]; CDK1 (BioGRID/HPRD) [PMID 12676926, 12920125]; CDK2 (BioGRID/HPRD) [PMID 12676926]; CDKN1A (BIND/BioGRID) [PMID 15572666, 15856012, 15893728]; CDT1 (BioGRID) [PMID 20308539]; CEBPZ (IntAct/BioGRID/HPRD) [PMID 12534345]; CES2 (BIND) [PMID 15856012]; CFAP184 (BioGRID) [PMID 33961781]; CFAP206 (BioGRID) [PMID 20308539].
TP73 interacts with CGAS (BIND) [PMID 15856012, 15893728]; CHD3 (BioGRID/HPRD) [PMID 10961991]; CHUK (BioGRID) [PMID 17452332, 21482671]; CIC (BioGRID) [PMID 29844126]; CITED2 (BIND) [PMID 15856012, 15893728]; CNOT3 (BIND) [PMID 15893728]; CNR1 (BIND) [PMID 15856012, 15893728]; CREBBP (BIND/BioGRID/HPRD) [PMID 10648616, 11279015]; CSNK2A1 (BioGRID) [PMID 25379016]; CUL1 (BioGRID) [PMID 19581926]; CYTH2 (BIND) [PMID 15893728]; DAB2IP (BioGRID) [PMID 20308539]; DAPK2 (BioGRID) [PMID 28978663]; DAXX (BioGRID/HPRD) [PMID 12954772, 15339933]; DDB1 (BioGRID) [PMID 23085759]; DDX23 (BioGRID) [PMID 20308539]; DENND4A (BIND) [PMID 12080043]; DNAJB6 (BioGRID) [PMID 20308539]; DNM3 (BioGRID) [PMID 26186194]; DPH1 (BioGRID) [PMID 20308539]; DPP9 (BIND) [PMID 15893728]; DSN1 (BioGRID) [PMID 26186194, 33961781]; EEF1A1 (BIND) [PMID 15856012, 15893728]; EP300 (BIND/IntAct/DIP/BioGRID/HPRD) [PMID 10648616, 11804596, 15175157, 15454570, 15893728, 18663001 and 2 more]; ERCC1 (BIND) [PMID 15893728].
TP73 interacts with ERCC2 (BIND) [PMID 15893728]; ETS2 (BioGRID) [PMID 31763674]; EZR (BIND) [PMID 15856012, 15893728]; FBXO45 (BioGRID) [PMID 19581926]; FLNA (BioGRID) [PMID 17825253]; FOSB (BIND) [PMID 15893728]; FOXO3 (BIND) [PMID 15856012, 15893728]; FOXP4 (BIND) [PMID 15856012, 15893728]; FUS (BioGRID) [PMID 25192599]; FUT3 (BIND) [PMID 15893728]; GAS8 (BioGRID) [PMID 20308539]; GDF15 (BIND) [PMID 15893728]; GIPC1 (BIND) [PMID 15893728]; GJA1 (BIND) [PMID 15856012, 15893728]; GLS2 (BioGRID) [PMID 24121663]; GPI (BIND) [PMID 15893728]; H2AC6 (BIND) [PMID 15856012, 15893728]; H2BC11 (BIND) [PMID 15856012, 15893728]; H2BC13 (BIND) [PMID 15856012, 15893728]; HASPIN (BioGRID) [PMID 33961781]; HCK (BioGRID) [PMID 17535448]; HDAC1 (BioGRID) [PMID 15454570, 17353261]; HDAC2 (BioGRID) [PMID 17353261]; HECW2 (BioGRID/HPRD) [PMID 12890487]; HIF1A (BioGRID) [PMID 25535359].
TP73 interacts with HIPK2 (BioGRID/HPRD) [PMID 11925430]; HIPK3 (BioGRID) [PMID 10961991]; HLA-A (BIND) [PMID 15856012, 15893728]; HMGB1 (BIND/IntAct/BioGRID/HPRD) [PMID 11748232]; HRAS (HPRD) [PMID 16436381]; HSPA4 (BioGRID) [PMID 11238924]; HSPA9 (IntAct/BioGRID) [PMID 22340593]; HSPB8 (IntAct/BioGRID) [PMID 32707033]; ICAM1 (BIND) [PMID 15893728]; IER2 (BIND/IntAct/BioGRID) [PMID 15893728, 26186194, 28514442, 33961781]; IGF2BP1 (BioGRID) [PMID 20308539]; IKBKB (BioGRID) [PMID 21482671]; IL11 (BIND) [PMID 15893728]; INSR (BIND) [PMID 15893728]; ITCH (BIND/IntAct/DIP/BioGRID/HPRD) [PMID 15678106, 17110958, 17592138, 30603043, 32513985, 37219487]; ITPR3 (BIND) [PMID 15856012, 15893728]; JPH1 (BioGRID) [PMID 20308539]; JUN (BioGRID) [PMID 26018080]; JUNB (BIND) [PMID 15893728]; JUND (BIND) [PMID 15893728]; KAT2B (BioGRID/HPRD) [PMID 14614455, 18663001]; KAT5 (BioGRID) [PMID 18499675]; KCNJ14 (BIND) [PMID 15893728]; KDM1A (BioGRID) [PMID 18573881]; KLK3 (BIND) [PMID 15893728].
TP73 interacts with L3MBTL1 (IntAct/BioGRID) [PMID 28514442, 33961781]; LAMA4 (BIND) [PMID 15856012, 15893728]; LENG1 (BIND) [PMID 15893728]; LENG8 (BIND) [PMID 15893728]; LENG9 (BIND) [PMID 15893728]; LIG1 (BIND) [PMID 15893728]; LMNB2 (BIND) [PMID 15893728]; LRPPRC (BioGRID) [PMID 20308539]; MAD2L1 (IntAct/BioGRID) [PMID 22340593]; MAGEA2 (IntAct/DIP) [PMID 16847267]; MAGEA2B (IntAct/DIP) [PMID 16847267]; MAP3K7 (BIND) [PMID 15856012, 15893728]; MAPK8 (HPRD) [PMID 15483136]; MDFI (BIND) [PMID 15856012, 15893728]; MDM2 (IntAct/DIP/BioGRID/HPRD) [PMID 10207051, 10321734, 10435614, 10469568, 18499675, 19218448 and 7 more]; MDM4 (IntAct/DIP/BioGRID/HPRD) [PMID 11223036, 21088494, 28514442, 29523541, 30603043, 33961781]; ME1 (BIND) [PMID 15856012, 15893728]; MED15 (BioGRID) [PMID 25893286]; MLF1 (BioGRID) [PMID 26186194, 33961781]; MLH1 (DIP) [PMID 18768816]; MTHFSD (BioGRID) [PMID 20308539]; MTO1 (BIND) [PMID 15856012, 15893728]; MUL1 (BioGRID) [PMID 26435500]; MYADM (BIND) [PMID 15893728]; MYC (BioGRID/HPRD) [PMID 11844794, 12080043].
TP73 interacts with MYCN (BioGRID) [PMID 18583365]; MYL9 (BioGRID) [PMID 20308539]; N4BP1 (DIP) [PMID 17592138]; N4BP2 (BioGRID) [PMID 20308539]; NCAPH2 (BioGRID) [PMID 33961781]; NDUFA3 (BIND) [PMID 15893728]; NEDD4 (BIND/IntAct/BioGRID/HPRD) [PMID 15678106, 35044719, 37219487]; NFYB (BioGRID/HPRD) [PMID 12167641, 15454570]; NFYC (BioGRID) [PMID 12167641, 15454570]; NPIPB13 (BioGRID) [PMID 20308539]; NPRL3 (BioGRID) [PMID 20308539]; NQO1 (BioGRID) [PMID 28291250]; NR2F6 (BIND) [PMID 15893728]; OAZ1 (BIND/BioGRID) [PMID 15893728, 20185758]; OSTM1 (BIND) [PMID 15856012, 15893728]; PAX6 (BioGRID) [PMID 20308539]; PDE10A (BIND) [PMID 15856012, 15893728]; PFDN5 (BIND/BioGRID/HPRD) [PMID 11844794]; PIAS1 (BioGRID/HPRD) [PMID 15572666]; PIN1 (BIND/BioGRID) [PMID 15175157, 15893728]; PIWIL1 (BioGRID) [PMID 20308539]; PLAGL1 (BioGRID) [PMID 18663001]; PLK1 (BioGRID) [PMID 18174154]; PML (HPRD) [PMID 11832207]; PMS2 (IntAct/DIP/BioGRID) [PMID 12601175, 18768816].
TP73 interacts with PNKP (BIND) [PMID 15893728]; PPP1R13B (IntAct/HPRD) [PMID 14729977]; PPP1R13L (IntAct/DIP) [PMID 18275817]; PRELID2 (BioGRID) [PMID 33961781]; PRICKLE4 (BIND) [PMID 15856012, 15893728]; PRKACA (BioGRID) [PMID 22340593]; PRKACB (BioGRID) [PMID 15723830]; PRKCD (BioGRID) [PMID 12097319, 15723830]; PRMT6 (BioGRID) [PMID 26186194, 33961781]; PSMC4 (BIND) [PMID 15893728]; QPCTL (BIND) [PMID 15893728]; RABL2A (BioGRID) [PMID 26186194]; RACK1 (BIND/BioGRID/HPRD) [PMID 12761493]; RANBP9 (BioGRID) [PMID 15558019]; RB1 (BioGRID) [PMID 12761493]; RCHY1 (BioGRID) [PMID 21994467, 35857842]; RIOK1 (BIND) [PMID 15856012, 15893728]; RNF144B (IntAct/DIP) [PMID 20615966]; RNF38 (BioGRID) [PMID 20308539]; RNGTT (BIND) [PMID 15856012, 15893728]; RPL11 (BioGRID) [PMID 25301064]; RPL39 (BIND) [PMID 15856012, 15893728]; RPL5 (BioGRID) [PMID 25301064]; RPS14 (BioGRID) [PMID 25301064]; RPS27A (DIP) [PMID 17592138, 20615966, 25774835].
TP73 interacts with RPS9 (BIND) [PMID 15893728]; RTCB (BioGRID) [PMID 20308539]; RUNX2 (IntAct) [PMID 25331851]; SARS2 (BIND) [PMID 15893728]; SASS6 (BioGRID) [PMID 20308539]; SEC63 (BIND) [PMID 15856012, 15893728]; SERPINF1 (BIND) [PMID 15856012]; SGK1 (BIND) [PMID 15856012, 15893728]; SIAH1 (IntAct/DIP) [PMID 25774835]; SIGLEC12 (BIND) [PMID 15893728]; SIRT1 (IntAct/BioGRID) [PMID 16998810]; SKP2 (IntAct/BioGRID) [PMID 28514442, 33961781]; SMAD2 (HPRD) [PMID 12732139]; SMAD3 (HPRD) [PMID 12732139]; SMARCD2 (BioGRID) [PMID 20308539]; SNRPA (BIND) [PMID 15893728]; SNRPD2 (BIND) [PMID 15893728]; SNX3 (BIND) [PMID 15856012, 15893728]; SOCS1 (BioGRID) [PMID 31101761, 33961781]; SOX2 (IntAct/BioGRID) [PMID 23667531]; SP1 (BioGRID) [PMID 15790310]; SP3 (BioGRID) [PMID 15790310]; SPSB1 (BioGRID) [PMID 20308539]; SPTBN4 (BIND) [PMID 15893728]; STAG1 (BioGRID) [PMID 20308539].
TP73 interacts with STUB1 (BioGRID) [PMID 30714204]; SUMO1 (IntAct/BioGRID/HPRD) [PMID 10961991]; TALDO1 (BioGRID) [PMID 26186194]; TBC1D17 (BIND) [PMID 15893728]; TBXA2R (BIND) [PMID 15893728]; TDG (BioGRID) [PMID 10961991, 18951877]; TFEB (BIND) [PMID 15856012, 15893728]; TFPT (BIND) [PMID 15893728]; TGFB1 (BIND) [PMID 15893728]; TNF (BIND) [PMID 15856012, 15893728]; TNFAIP3 (BIND) [PMID 15856012, 15893728]; TNK2 (BioGRID) [PMID 15175157]; TOPBP1 (BioGRID) [PMID 21930790]; TP53 (BioGRID/HPRD) [PMID 9802988, 9891077, 11238924, 21508668, 21930790, 25417702]; TP53AIP1 (BIND) [PMID 15175157, 15893728]; TP53BP1 (BioGRID) [PMID 22990118]; TP53BP2 (IntAct/DIP) [PMID 18275817]; TP63 (IntAct/DIP/BioGRID/HPRD) [PMID 11238924, 17446929, 19815500, 22252508, 28514442, 33961781 and 1 more]; TPM3 (BioGRID) [PMID 20308539]; TRAPPC11 (BioGRID) [PMID 20308539]; TRERF1 (BIND) [PMID 15856012, 15893728]; TRIM28 (BioGRID) [PMID 25893286]; TRIM32 (BioGRID) [PMID 23828567]; TRIM66 (BioGRID) [PMID 31753913]; TRMT11 (BioGRID) [PMID 20308539].
TP73 interacts with TSEN34 (BIND) [PMID 15893728]; TTLL5 (BioGRID) [PMID 20308539]; TTYH1 (BIND) [PMID 15893728]; UBA52 (DIP) [PMID 17592138, 20615966, 25774835]; UBB (DIP) [PMID 17592138, 20615966, 25774835]; UBC (IntAct/DIP) [PMID 15678106, 17592138, 20615966, 25774835]; UBE2I (BioGRID) [PMID 10961991]; UBE4B (BioGRID) [PMID 16170377]; ULBP3 (BIND) [PMID 15856012, 15893728]; WRNIP1 (BIND) [PMID 15856012, 15893728]; WT1 (HPRD) [PMID 10744705]; WWOX (IntAct/BioGRID/HPRD) [PMID 15070730, 24550385, 30285739]; WWP1 (BioGRID) [PMID 33961781]; WWP2 (BioGRID) [PMID 25071155, 31048545]; XAB2 (BIND) [PMID 15893728]; XPO1 (BioGRID) [PMID 22833565]; YAP1 (BIND/IntAct/BioGRID/HPRD) [PMID 11278685, 15893728, 17110958, 18280240, 18640976, 19111660 and 5 more]; ZNF174 (BIND) [PMID 15678106]; ZNF302 (BIND) [PMID 15893728]; ZNF610 (BIND) [PMID 15893728]; ZNF613 (BIND) [PMID 15893728]; ZNF880 (BIND) [PMID 15893728].